# interleukin-5 receptor activity

Organism: Bos taurus
Source: Gene Ontology annotations
Aspect: molecular function
Evidence codes: IEA electronic annotation

Combining with interleukin-5 and transmitting the signal from one side of the membrane to the other to initiate a change in cell activity.

Genes annotated directly (1):
- IL5RA (interleukin 5 receptor subunit alpha): enables, IEA

Identifier: GO:0004914
Synonyms: IL-5 receptor activity; IL-5R
Parent terms: is a cytokine receptor activity
